Organism: Homo sapiens
Source: Harmonizome dataset COSMIC Cell Line Gene Mutation Profiles
Set type: cell line
Association: gene-cell line associations by mutation of gene in cell line
Measurement: gene mutation by data aggregation

Genes (309):
ABCA2, ADAMTS8, ADAMTSL2, AHSG, AMBN, AMDHD1, ANKRD30A, ANKRD30B, ARAP1, ARHGAP15, ARHGAP27, ARID1A, ARID5A, ARPP19, ASCL3, ATOSA, ATP7A, ATR, B4GALT7, BCL11B, BCR, BRINP2, BRPF3, BUB1B, C1S,
CACNA1F, CAGE1, CCDC60, CD276, CD300LB, CD33, CD86, CDC50A, CDH1, CDH2, CDKN2A, CEP72, CEP83, CHAT, CHD9, CLCNKB, CLK1, CLUH, CNNM2, CNTFR, COL11A1, COL27A1, CSMD1, CSMD2, CTBP2,
CTU2, CUBN, CYLD, DBNL, DCBLD2, DCLK1, DCST2, DDN, DDOST, DDX11, DEFB115, DENND4A, DHRS12, DHX35, DIAPH2, DLL4, DNAH11, DPYSL5, DTNB, DUOX2, EARS2, EGFL7, EIF3A, EIF4G1, EP400,
EPB42, EPHB2, EPM2AIP1, ERCC6, ERG, ESPL1, ESPN, EXOC4, FAT1, FAT4, FCGR1BP, FEN1, FGF9, FLG, FLNA, FOSL1, FPR1, FREM1, FREM3, FRG2C, FSTL5, GABRB2, GLUD2, GOLGA2, GOLGA8IP,
GPR78, GTF2I, HCAR2, HCLS1, HELZ2, HLA-DQB1, HTR3D, IFT88, IL13, IL7R, IMP4, IPO4, IRX5, ITGA10, ITPR3, IVD, KAT6B, KCNH5, KCNK5, KDM8, KIF21A, KIR2DL4, KLHL42, KMT2D, KPRP,
KRT79, LAMB4, LANCL1, LCN2, LCT, LDB3, LILRA2, LRFN2, LRRC37A2, LRRIQ1, LTBP1, LYZ, LYZL1, M6PR, MACROD2, MAP1S, MAP3K20, MAP3K6, MARF1, MED13, MRM1, MRPL40, MTHFD1, MTMR4, MTRR,
MUC12, MUC21, MUC4, MUC5AC, MUC5B, MYBBP1A, MYH1, MYH4, MYO1F, MYO3B, MYO5C, MYO7B, MYOM3, NBPF10, NCAPD2, NCAPD3, NCAPG2, NDFIP1, NEDD4, NFAT5, NLRP2, NOP14, NOTCH3, NR4A1, NRXN3,
NUP155, OLFM3, OR10A6, OR1L6, OR51E1, OR5M8, OR7G1, OR8A1, OTOG, OTOGL, PAH, PALS1, PC, PCCA, PCDH17, PCDHB16, PCDHG@, PCDHGA1, PCDHGA10, PCDHGA11, PCDHGA12, PCDHGA3, PCDHGA4, PCDHGA5, PCDHGA6,
PCDHGA7, PCDHGA8, PCDHGA9, PCDHGB1, PCDHGB2, PCDHGB3, PCDHGB4, PCDHGB6, PCDHGB7, PCDHGC3, PCDHGC4, PCDHGC5, PCLO, PCSK6, PDE4D, PDIA4, PFKP, PGLS, PIEZO1, PIGS, PIK3R3, PLCB1, PLCE1, PLCL1, PLCZ1,
PLEKHA6, PLK4, PNPLA7, POTED, PPL, PPP1R9A, PRR23A, PTGIS, PTPRC, PTPRF, RALGPS2, RB1CC1, RBMXL2, RCAN2, REC8, RFNG, RHOBTB3, RMND1, ROCK1, RRP12, RUNX2, SACK1H, SAMD4B, SASH1, SCN9A,
SECISBP2, SERPINA2, SH3TC2, SI, SLA2, SLC22A10, SLC24A2, SLC39A3, SLC4A4, SLC67A2, SLC7A2, SLC8A1, SLC9A8, SLITRK1, SMAD2, SMARCC1, SMOC1, SNX4, SORBS3, SOX7, SPOCD1, SPTB, SPTBN4, STAT4, SYCP2L,
TCF23, TDG, TEX2, TIGD5, TMC5, TP53, TRIM41, TRIO, TRPM4, TRRAP, TSHZ2, TSPAN2, TTC9C, USP38, USP47, UTRN, VPS8, VRTN, WDR31, WFS1, XAB2, XIRP2, YARS2, YBX1, ZDHHC11,
ZFP64, ZNF256, ZNF462, ZNF48, ZNF493, ZNF737, ZNF90, ZPBP, ZSWIM6

Gene list: SCC-15
Human tongue squamous cell carcinoma cell line. (BRENDA Tissue and Enzyme Source Ontology, BTO_0005102)
